Organism: Nakaseomyces glabratus CBS 138
Source: Gene Ontology annotations
Aspect: cellular component
Evidence codes: IEA electronic annotation

Genes annotated directly (1):
- RIB4: part of, IEA

GO term: riboflavin synthase complex
An flavoprotein that catalyzes the reaction the breakdown of dimethyl(ribityl)lumazine to form riboflavin and ribitylamino-amino-dihydroxypyrimidine.
Identifier: GO:0009349
Parent terms: is a transferase complex
